# cyclin K-CDK12 complex

Organism: Homo sapiens
Source: Gene Ontology annotations
Aspect: cellular component
Evidence codes: IPI physical interaction

A protein complex consisting of cyclin Kand cyclin-dependent kinase 12 (CDK12). Cyclins are characterized by periodicity in protein abundance throughout the cell cycle. Cyclin-dependent kinases represent a family of serine/threonine protein kinases that become active upon binding to a cyclin regulatory partner.

Genes annotated directly (2):
- CCNK (cyclin K): part of, IPI with CDK12 PMID:22012619; IPI PMID:26597175
- CDK12 (cyclin dependent kinase 12): part of, IPI with CCNK PMID:22012619; IPI PMID:26597175

Identifier: GO:0002944
Parent terms: is a cyclin-dependent protein kinase holoenzyme complex
